Organism: Rattus norvegicus
Source: Rat Genome Database disease ontology annotations
Evidence codes: ISO sequence orthology

Genes annotated directly (1):
- Ndufb9 (NADH:ubiquinone oxidoreductase subunit B9): ISO from OMIM; ISO from ClinVar PMID:22200994

Disease: nuclear type mitochondrial complex I deficiency 24
A nuclear type mitochondrial complex I deficiency that has material basis in homozygous or compound heterozygous mutation in the NDUFB9 gene on chromosome 8q24.13.
Identifier: DOID:0112079
Synonyms: MC1DN24; NDUFB9-RELATED CONDITION
Parent terms: is a autosomal recessive disease; is a nuclear type mitochondrial complex I deficiency
